establishment of synaptic specificity at neuromuscular junction
Canis lupus familiaris, Gene Ontology annotations

The biological process in which a synapse between a motor neuron and a muscle is initially formed.

Identifier: GO:0007529
Parent terms: is a synapse organization; part of neuromuscular junction development
Aspect: biological process
Evidence codes: IEA electronic annotation

Genes annotated directly (1):
- GPHN (gephyrin): involved in, IEA
